Structure: GLR
Species: Caenorhabditis elegans
Database: Alliance of Genome Resources curated wild-type expression
Description: set of six cells that form a thin cylindrical sheet between pharynx and ring neuropile; no chemical synapses, but gap junctions with muscle arms and RME motor neurons, might be glial cells
Identifier: WBbt:0005176
Parent terms: is a accessory cell; part of muscular system
Child terms with annotated genes: GLRVR (12); GLRVL (12); GLRR (14); GLRL (14); GLRDR (13); GLRDL (13)

Genes expressed here (6):
- let-268 (Procollagen-lysine,2-oxoglutarate 5-dioxygenase): (Nematoda Life Stage, in situ reporter) PMID:11071784
- hlh-1 (Myoblast determination protein 1 homolog): (Nematoda Life Stage, in situ reporter) PMID:19261701; (Nematoda Life Stage, immunohistochemistry) PMID:2175254
- dig-1 (Mesocentin): (Nematoda Life Stage, in situ reporter) PMID:16887823
- gly-18 (GLYcosylation related): (elongating embryo Ce, in situ reporter) PMID:28846083; (larva Ce, in situ reporter) PMID:28846083; 2 more
- cle-1 (Collagen alpha-1(XVIII) chain;Endostatin domain-containing protein;Fibronectin type-III domain-containing protein): (Nematoda Life Stage, in situ reporter) PMID:11257122
- gbas-1 (G-protein alpha subunit activating protein gbas-1): (Nematoda Life Stage, in situ reporter) PMID:26659249

Further genes annotated to more specific terms (14):
- fbl-1 (Fibulin-1)
- let-2 (Collagen alpha-2(IV) chain)
- snf-11 (Transporter)
- rrc-1 (GTPase-activating protein rrc-1)
- unc-46 (Lysosome-associated membrane glycoprotein 5)
- mig-6 (Papilin)
- inx-22 (Innexin)
- ncam-1 (NCAM (neural cell adhesion molecule) homolog)
- add-1 (Adducin-related protein 1;Class II aldolase/adducin N-terminal domain-containing protein)
- dop-2 (Dopamine receptor 2)
- lgc-55 (Ligand-Gated ion Channel)
- nep-2 (Neprilysin-2)
- egl-6 (G-protein coupled receptors family 1 profile domain-containing protein)
- emb-9 (Collagen alpha-1(IV) chain)
